Monocytosis
Homo sapiens, Enrichr library DisGeNET

Set type: genes associated with a disease
Resource: https://www.disgenet.org

Genes (33):
ABL1, ADH1B, AGT, APOA1, BCL2, BCR, CCL8, CCR2, CD14, CNTNAP1, CX3CR1, EGR1, ELANE, ETV6, FCGR2B, FCGR2C, G6PC3, GFI1, IL10, ITGAM, JAK2, MLXIPL, MTTP, NPM1, NR4A3,
NRAS, OSCP1, PTPN7, RUNX1, SF3B1, SRSF2, TET2, TP53
